Organism: Homo sapiens
Source: DISEASES (Jensen lab), knowledge channel; confidence from 1 to 5

Genes annotated directly: confidence 5, MedlinePlus (4):
- PMS2
- MLH1 (mutL homolog 1)
- MSH6 (mutS homolog 6)
- MSH2 (mutS homolog 2)

Term: mismatch repair cancer syndrome
A syndrome characterized by predisposition for development of a broad spectrum of malignancies during childhood, including mainly brain, hematological and gastrointestinal cancers that has material basis in homozygous or compound heterozygous mutation in the mismatch repair genes MLH1, MSH2, MSH6, or PMS2 on chromosomes 3p22.2, 2p21-p16, 2p16.3, and 7p22.1, respectively.
Identifier: DOID:0112182
Synonyms: childhood cancer syndrome; CMMRDS; CMMR-D syndrome; CNS tumors with Familial polyposis of the colon; CONSTITUTIONAL MISMATCH REPAIR DEFICIENCY SYNDROME; mismatch repair cancer syndromes
Parent terms: is a autosomal recessive disease; is a Hereditary Neoplastic Syndromes; is a Brain Neoplasms; is a Colorectal Neoplasms
